Organism: Homo sapiens
Source: Enrichr library Orphanet Augmented 2021
Set type: genes associated with a disease
Resource: http://www.orphadata.org/

Genes (104):
- SLC3A1 (solute carrier family 3 member 1)
- PAPOLG (poly(A) polymerase gamma)
- PTCD3 (pentatricopeptide repeat domain 3)
- DZIP3 (DAZ interacting zinc finger protein 3)
- ATE1 (arginyltransferase 1)
- ZFP14 (ZFP14 zinc finger protein)
- ZNF493 (zinc finger protein 493)
- CAMKMT (calmodulin-lysine N-methyltransferase)
- TYW5 (tRNA-yW synthesizing protein 5)
- ICE2 (interactor of little elongation complex ELL subunit 2)
- LCORL (ligand dependent nuclear receptor corepressor like)
- ZMYM2 (zinc finger MYM-type containing 2)
- BRWD1 (bromodomain and WD repeat domain containing 1)
- ARMC8 (armadillo repeat containing 8)
- PUS7L (pseudouridine synthase 7 like)
- TBCK (TBC1 domain containing kinase)
- HIBCH (3-hydroxyisobutyryl-CoA hydrolase)
- PPIP5K2 (diphosphoinositol pentakisphosphate kinase 2)
- PTBP2 (polypyrimidine tract binding protein 2)
- PPM1B (protein phosphatase, Mg2+/Mn2+ dependent 1B)
- SCAI (suppressor of cancer cell invasion)
- PCM1 (pericentriolar material 1)
- METTL14 (methyltransferase 14, N6-adenosine-methyltransferase non-catalytic subunit)
- KRIT1 (KRIT1 ankyrin repeat containing)
- CLASP2 (cytoplasmic linker associated protein 2)
- ZNF721 (zinc finger protein 721)
- CCDC66 (coiled-coil domain containing 66)
- TTC21B (tetratricopeptide repeat domain 21B)
- SNX13 (sorting nexin 13)
- FBXL4 (F-box and leucine rich repeat protein 4)
- AP5M1 (adaptor related protein complex 5 subunit mu 1)
- PEX1 (peroxisomal biogenesis factor 1)
- DMXL1 (Dmx like 1)
- CENPC (centromere protein C)
- ZNF644 (zinc finger protein 644)
- SUGT1 (SGT1 assembly cochaperone of MIS12 kinetochore complex)
- DCUN1D1 (defective in cullin neddylation 1 domain containing 1)
- ZNF181 (zinc finger protein 181)
- STAU2 (staufen double-stranded RNA binding protein 2)
- PREPL (prolyl endopeptidase like)
- USP33 (ubiquitin specific peptidase 33)
- ANKRD26 (ankyrin repeat domain 26)
- KPNA5 (karyopherin subunit alpha 5)
- ERCC6L2 (ERCC excision repair 6 like 2)
- LCLAT1 (lysocardiolipin acyltransferase 1)
- ZBTB44 (zinc finger and BTB domain containing 44)
- UBR3 (ubiquitin protein ligase E3 component n-recognin 3)
- THUMPD1 (THUMP domain 1 NAT10 acetyltransferase adaptor)
- VPS50 (VPS50 subunit of EARP/GARPII complex)
- ABHD18 (abhydrolase domain containing 18)
- ZNF451 (zinc finger protein 451)
- LIN7C (lin-7 cell polarity scaffold C)
- TRIM23 (tripartite motif containing 23)
- GPR22 (G protein-coupled receptor 22)
- ZNF782 (zinc finger protein 782)
- PIAS2 (protein inhibitor of activated STAT 2)
- TBC1D32 (TBC1 domain family member 32)
- CEP350 (centrosomal protein 350)
- USP47 (ubiquitin specific peptidase 47)
- ZNF138 (zinc finger protein 138)
- GPBP1 (GC-rich promoter binding protein 1)
- ORC4 (origin recognition complex subunit 4)
- USP45 (ubiquitin specific peptidase 45)
- ZNF780B (zinc finger protein 780B)
- ZNF708 (zinc finger protein 708)
- CASD1 (CAS1 domain sialic acid O acetyltransferase 1)
- SBNO1 (strawberry notch homolog 1)
- PTPN4 (protein tyrosine phosphatase non-receptor type 4)
- PDS5B (PDS5 cohesin associated factor B)
- ETNK1 (ethanolamine kinase 1)
- RO60 (Ro60, Y RNA binding protein)
- NEMF (nuclear export mediator factor)
- ZNF566 (zinc finger protein 566)
- ZNF148 (zinc finger protein 148)
- DPP8 (dipeptidyl peptidase 8)
- CBR4 (carbonyl reductase 4)
- TMEM106B (transmembrane protein 106B)
- RAB3IP (RAB3A interacting protein)
- EPS15 (epidermal growth factor receptor pathway substrate 15)
- ATAD2B (ATPase family AAA domain containing 2B)
- UBE3A (ubiquitin protein ligase E3A)
- PHIP (PHIP subunit of CUL4-Ring ligase complex)
- CCDC91 (coiled-coil domain containing 91)
- HACE1 (HECT domain and ankyrin repeat containing E3 ubiquitin protein ligase 1)
- MKLN1 (muskelin 1)
- MATR3 (matrin 3)
- METTL15 (methyltransferase 15, mitochondrial 12S rRNA N4-cytidine)
- SPAST (spastin)
- UBR1 (ubiquitin protein ligase E3 component n-recognin 1)
- RALGAPA1 (Ral GTPase activating protein catalytic subunit alpha 1)
- BDP1 (BDP1 general transcription factor IIIB subunit)
- LMBRD2 (LMBR1 domain containing 2)
- SHPRH (SNF2 histone linker PHD RING helicase)
- KRABD5 (KRAB domain containing 5)
- SENP6 (SUMO specific peptidase 6)
- NEK1 (NIMA related kinase 1)
- PWWP2A (PWWP domain containing 2A)
- PHF3 (PHD finger protein 3)
- SMIM8 (small integral membrane protein 8)
- GCC2 (GRIP and coiled-coil domain containing 2)
- NAPEPLD (N-acyl phosphatidylethanolamine phospholipase D)
- ZNF638 (zinc finger protein 638)
- ZNF292 (zinc finger protein 292)
- C2CD5 (C2 calcium dependent domain containing 5)

Gene list: 2p21 microdeletion syndrome ORPHA:163693
